Set: intermediate stratum of r3BI
Species: Mus musculus (genes given as human orthologs)
Database: Harmonizome dataset Allen Brain Atlas Adult Mouse Brain Tissue Gene Expression Profiles
Set type: tissue
Association: gene-tissue associations by differential expression of gene across tissues
Measurement: gene expression by in situ hybridization

High expression (379):
KRT16, ACOT13, KDM2B, PGM3, DOCK5, PGGHG, EFCAB11, COQ7, HAUS1, TRIM7, NSRP1, TMEM127, BRCA2, PLD1, DIP2C, DCP1B, CCT6A, LRRC69, NOX3, TFF3, USP39, ATP8B1, BPIFB1, VPS33B, INSL6,
DGUOK, ADAMDEC1, FNDC8, LPP, YPEL5, WEE1, IFT122, TLL1, OR56A3, MKRN3, MRGPRF, NDUFAF5, CHAF1A, ARMCX6, SNRPD3, ABRA, IL22RA1, SUPT16H, IFNG, ERCC5, COX14, COPE, GTF2A1L, RTN2, AMBN,
INA, SLC39A7, ZCCHC17, XTBD1, LOC730159, INCA1, NOL9, TMPRSS12, TMEM87A, UAP1, RIGI, FANCA, PTK6, MRPL9, BCL2, SLC16A12, C14orf119, TBX15, PARG, GRK4, BBS5, ADAM23, TTF2, GGCT, C9orf72,
NKRF, STAT2, NYX, NBEAL2, SNRNP48, FNDC10, DDX47, KLHL29, RGS6, FANCD2OS, RNF128, CHRNA1, PSMD5, TMTC3, TMEM62, GTPBP3, DBX1, CAPN15, MED31, WDR75, TBXAS1, GSTM1, NOL6, TYSND1, WARS1,
SMG8, PHOSPHO2, RAB30, OXLD1, KIF26B, FYTTD1, CSGALNACT2, MRPL18, RHOJ, ACADM, PCDHA2, REG1A, HECW1, TRIM36, GLCCI1, NAPSA, TTC9C, LRIT2, ZNF275, ERMP1, FOXJ3, NUDT11, PRSS42P, BCAS3, PHYKPL,
SNN, UQCC6, MID1, G6PC3, MIA3, CHCHD2, EMC4, OR2T8, BLOC1S6, UBE2V2, TMIGD1, GPHA2, TMEM165, ERC1, ITPKC, PRRX1, CHCHD1, PDCD2, OMD, PALS1, IFNK, TXNRD1, POLR3G, NAPB, PTCD2,
ORAI1, PAQR5, GGA3, ZFP3, RAMAC, RHOV, PRKDC, TAS2R46, CCDC8, KCNA2, GARIN5A, CHRNE, CASP9, TGFB1I1, PIGQ, ARHGAP44, SGO1, PIF1, CCDC124, CHRAC1, HPF1, DDX3X, PAQR8, ATP6V0A1, CAND2,
DNAJC1, KLF1, CD48, MYO1A, DDT, NDFIP1, CAND1, TONSL, AP2M1, MITD1, CLRN3, ISCA2, ZSCAN29, EPG5, KCNA3, SPAG9, NCAPG, TCF25, PRSS22, CLEC10A, NODAL, AQP11, ASB1, CCDC138, INTS4,
FANCM, FAM78B, PLEKHG3, PDE6B, ZNF319, ACRV1, DCK, MOB2, BAP1, MYH14, MARCHF10, EID3, TEX35, PSMD13, PLEKHA8, C1orf216, SLC27A3, TFE3, CCDC92, ZNF169, RP1, TRAF7, CDH23, ABCF2, PRODH2,
EEF1D, ELP3, HGSNAT, GLRB, CARMIL2, SMAD9, SLC29A2, IKBIP, PCMTD1, ELAPOR2, NLRP6, FAM163A, CNST, TAS2R60, NACC2, BLOC1S5, ADPRM, SUSD1, TAOK2, RPUSD4, SMARCE1, NXPE3, SLC36A1, VPS37A, DNAJC9,
ATP6V0B, SIPA1L2, BRAT1, DENND2C, AMER1, NUDT21, OASL, BATF, A1BG, RAVER1, SDAD1, DUS2, KPLCE, NUDT18, SACK1D, NEU2, ZNF106, CHEK1, ZSCAN30, UROD, DDX59, CPTP, CREBL2, PPP1CB, ATP7B,
TAGLN3, KLHL20, EPRS1, MRPL35, SMU1, PREPL, TMEM252, NSUN4, UNKL, MTMR2, ZNF276, OR4B1, ATG4B, PLAC8, ABHD17A, MDH1B, WDTC1, UCP3, CDR2L, CRISP1, TEDC1, CPAP, S100A9, VPS41, MRFAP1,
EIF4G3, BCL2L13, SEPTIN4, AIP, MTRFR, GTF2E1, TRIM8, FGFR1, MOSPD3, PKD2L1, ZDHHC19, UQCRHL, MBNL1, TTC1, TFAP2D, CSRP3, RASSF5, RAPGEF6, SLC25A17, KLHL18, ECI1, NIPBL, KBTBD3, ELMO1, YES1,
AGRN, JAK3, TRPM8, APOBR, ESYT1, SDHAF3, TIMM23, GLRX, RIDA, SH3GLB2, MYH7, BBS4, TMEM256, LPCAT1, SLC35A3, RECQL5, UBLCP1, IFNLR1, TADA2B, IARS2, ATPSCKMT, USP49, NDUFAF2, MEGF11, RORC,
RINL, ATP5PB, TMEM192, PGCKA1, RD3, TEFM, PNKP, TRIM66, PLEKHF2, RND2, CCDC89, TOM1L2, TENT5D, UIMC1, SPNS2, MAGEB18, ZNF707, LGI3, XDH, PEX13, BICD1, MYOF, GLB1, MUL1, LYPD6B,
AKAP10, PRCP, NCKIPSD, YARS1

Low expression (302):
STKLD1, G2E3, VAMP7, CLDN19, MNMIP1, KMO, CEP57L1, TOM1L1, MCOLN2, HES5, SEPTIN12, ARL13A, KCNK5, SEC61A1, TMEM202, CENPK, RS1, PSMD8, CACNA1S, CA12, NMU, GKN2, MTARC2, C1QTNF3, CD177,
CCK, SERPINB9, RMDN2, YAE1, SERPINA10, MARCHF4, CXCL17, MTX1, HS1BP3, NNMT, SPAG8, GRXCR1, ZNF778, PCDHGA12, GPR33, TAS2R31, CNKSR1, CNOT8, SLC66A1, POLR2D, TPM3, ELK3, MARCHF1, CYP20A1, SPATA25,
FYCO1, FBXO6, SLC22A6, RPL27, CPED1, TMEM100, SCUBE3, MMP28, PATE2, KLF15, ATF7IP2, SRA1, KIRREL3, DPYD, TASOR, LCA5L, TICAM2, SLC22A16, NCKAP5, SPIC, AQP2, HLF, HERC6, ICAM5, LUM,
NR3C1, NDP, MRO, PDE11A, AKR1C4, TCP11L2, ODAD4, TTPA, TTPAL, TNIK, VASH1, KRT79, ISLR2, ATP7A, TMEM121B, APBB1IP, WIPF1, LRG1, FKBP5, CCDC73, AMOTL2, ARID5A, KRTCAP3, ST14, IFIT1B,
LAMC1, MTHFS, SLC68A1, CTNND1, CALB1, MYLIP, GPR15, LCP2, ADGRF2P, PCK2, ZDHHC6, ALPK1, FOXO1, HOXC12, MSN, TM9SF1, SLAMF9, ACBD7, EGFR, RFX6, SAXO2, TMEM221, TSLIG2, CENPE, RORB,
COL1A1, DBX2, SLC31A2, CDT1, PCDHGB5, CXCR1, RIPOR2, FAT4, USP46, MFGE8, C3AR1, BMP2K, C17orf75, HIC1, SLC17A9, DSG1, PALLD, SPAM1, LRRC8B, BAZ1A, FKBP10, PLA2G4F, TAC1, EEF2KMT, ARHGAP1,
ANKDD1B, ZNF446, FSCN3, AJAP1, ASB11, PCDHGA7, THBS2, MRPL33, CCNG1, KDM8, DPEP1, CTNNB1, ZFP41, YPEL1, TNRC18, RAMP1, PAQR6, RNF212, PKNOX2, HK3, ZBTB37, COMMD7, SVBP, F10, CACNA1G,
GATA2, MUC15, ITGAL, MRC2, NHLRC3, EYA1, FZD3, HOXA3, PCDHGA10, LPCAT3, SCGB1A1, LOXL4, OPN4, IL21R, HPS1, ANG, CYRIA, SCRN1, MOV10, GDF2, CELF3, DSCAML1, FOXL1, MMP10, MZF1,
FRMD6, GRK3, TNS3, MGST2, CTDSP1, PIP5K1B, GNAI2, GALR3, NCCRP1, ETV2, S100A13, SRGAP1, CAV3, CNFN, P2RY6, TMOD4, ANKS4B, GPBP1, CYP7B1, RNASE11, OR4D6, GSC, ZMAT1, ZBTB22, SH2D1A,
OR2V2, SPATC1, ETV4, RGS14, ERCC8, PIK3R6, MEF2C, SLCO2B1, PLXNB2, HYAL4, NPM3, ZNF616, INF2, POU4F2, H2AC25, GMIP, MAPK4, ZER1, ST8SIA6, SYNE2, CYP3A7, RBM39, GLDN, TMEM47, DTX3,
TMEM91, SLC16A7, KLK10, MMD, SH2D6, FLI1, HK2, HAND1, PNP, ASTN2, SAMD8, MEI4, PPM1M, PCDHGA9, ACADVL, SPATA46, PTPN2, SLC44A4, POP4, COMMD1, KCNIP2, PCDHGB3, CENPP, PBLD, GALNT18,
RTN4RL1, SCUBE2, ABCA9, SLC22A14, ALAS2, ARPC5L, HPS4, KLF5, CHRNG, ZNF362, SF3B3, BCAR3, TINAGL1, COX7A1, BSX, RPL21, TNFAIP8, CCSAP, ARL4A, COL4A3, TSPAN14, NRROS, PP2D1, HOXC9, INPPL1,
SULT1B1, S1PR3
